CDP-choline pathway
Rattus norvegicus, Gene Ontology annotations

The phosphatidylcholine biosynthetic process that begins with the phosphorylation of choline and ends with the combination of CDP-choline with diacylglycerol to form phosphatidylcholine.

Identifier: GO:0006657
Synonyms: Kennedy pathway; phosphatidylcholine biosynthesis from choline
Parent terms: is a phosphatidylcholine biosynthetic process
Aspect: biological process
Evidence codes: IBA biological aspect of ancestor; IDA direct assay; IEA electronic annotation; ISO sequence orthology; ISS sequence or structural similarity

Genes annotated directly (4):
- Pcyt1b (phosphate cytidylyltransferase 1B, choline): involved in, IEA; ISS; ISO
- Pcyt1a (phosphate cytidylyltransferase 1A, choline): involved in, IDA PMID:19783652; IDA PMID:8185307; IDA PMID:8381041; IEA; 1 more
- Chkb (choline kinase beta): involved in, IBA
- Chka (choline kinase alpha): involved in, IBA
